Phenotype: Aplasia of the middle phalanges of the toes
Species: Homo sapiens
Database: Human Phenotype Ontology gene annotations
Identifier: HP:0100387
Synonyms: Absent middle toe bones
Parent terms: is a Aplasia of the phalanges of the toes
Child terms with annotated genes: Absent middle phalanx of the 3rd toe (2); Aplasia of the middle phalanx of the 4th toe (1)

Genes with this phenotype in their diseases (2):
- BMPR1B (bone morphogenetic protein receptor type 1B): Acromesomelic dysplasia, Grebe type (ORPHA:2098, very frequent)
- GDF5 (growth differentiation factor 5): Acromesomelic dysplasia, Grebe type (ORPHA:2098, very frequent)

Further genes annotated to more specific terms (2):
- EOGT (EGF domain specific O-linked N-acetylglucosamine transferase)
- HOXD13 (homeobox D13)
